NUTM1 (NUT midline carcinoma family member 1)
Homo sapiens, ChIP-Atlas target genes

Method: ChIP-seq peaks within 1 kb of the transcription start site, averaged over public experiments; at most 1,000 genes are listed

Genes ranked by mean peak score (1000):
EEF1A1, BRWD1, ZFX, INO80D, MARCHF7, DUS1L, UBE2L3, FBXW4, HNRNPUL1, TLK2, UQCRFS1, MTRNR2L8, HSPA8, EIF2D, PCBP2, TCERG1, SETD2, YWHAE, BTF3, HNRNPR, ZC3H4, AGPAT3, EIF4G1, CSDE1, NAA25,
SNRPB, HEXIM2, NUDT19, LSM14A, DENND6B, ZNF512B, CCAR2, RPL5, NCOA6, CDC27, RHNO1, FOXM1, DUSP16, MTRNR2L2, SENP6, EIF4B, PPP1R9A, KANSL1, RPS5, STRN4, OCIAD1, SLC71A1, FKRP, RHBDD3, EWSR1,
SMARCE1, KDM5C, SNX17, EIF2B4, ZNF606, RTEL1, ZNF507, MTA3, RPS19, ACYP2, GART, KDM3B, ZC3H11A, BCL2L1, PRDM15, RRP1B, HSF2BP, RAN, SETD5, TGFBRAP1, C19orf12, DDX17, GABPA, ATP5PF, UQCRH,
LRRC41, ZNF407, MDM4, KLC1, HECTD1, ZMYND11, ZNF747, ARPP19, BAZ1B, PRCC, FHIP2A, EPC1, LARP4B, EIF4H, PHIP, ZMPSTE24, ATXN10, PAIP1, DIS3L, CPPED1, PSMA1, ZBED6, RPTOR, SUPT5H, BRD2,
TBCA, NAA38, HNRNPM, CHD3, PRRC2A, USP24, CWC25, UBAP2L, LTAP1, SLTM, SOX6, C11orf58, ELOB, TEPSIN, NDUFAF8, KMT5B, RAD23B, DDX50, HNRNPH1, TBL1XR1, SF3B3, COG4, REXO4, HNRNPA3, SGCE,
PEG10, DYRK1A, RBBP6, C1orf53, UBA2, GDI2, NACA, ALKBH3, SRSF1, TTC3, PIGP, RMI1, HNRNPK, MBTPS2, CASD1, KLHL9, GTF3C6, DYNLT2, ERMARD, RCOR3, CAND1, ZNF32, ASXL1, HMGN2, ANKRD40,
TUBGCP3, RPL21, GTF2I, GALK2, COPS2, NSMAF, ZNF280D, NUP153, WDR43, VPS54, WAC, MKLN1, PUM2, NDUFB1, CPSF2, HINT1, SMARCD2, KPNB1, ADNP, YTHDF2, MATR3, DEK, DYRK1B, EIF4E, ARHGDIA,
ANP32B, ATXN2L, MRPL19, SEPHS1, SLC24A1, INTS14, USP1, GEMIN7, ZMYM4, SMNDC1, DHX15, ZNF518A, SRSF4, NSD1, GTPBP4, UNK, ARIH1, ZNF302, KEAP1, GABPB2, SCAF8, IREB2, GTF2IRD2B, ZNF830, CCT6B,
TRMT2A, RANBP1, NRF1, PBX2, USP21, VPS36, SSBP2, NFYC, LOC102724594, U2AF1, PCNP, DAZAP1, SRSF6, IFNGR2, ATN1, MTA1, ATF1, VPS16, PCED1A, ILF3, TRIM52, ARHGEF7, TRDMT1, USP22, NAE1,
ELAC1, ZBTB38, MARCHF6, NSD2, CCAR1, ATRX, NME4, ZSCAN26, AKAP10, RAD23A, COX16, MSL1, ACSF3, HNRNPL, PAFAH1B2, MDM2, RBM26, TP53BP2, APOLD1, LRRK2, LOC107984974, PPP1R8, TNPO2, UFSP1, PSMD3,
RPL37, ZCCHC3, SRRM2, PPP2R2A, ELP5, CTDNEP1, ACVR2B, ZFYVE9, UBE2R2, SFSWAP, BRF2, PPAN-P2RY11, PPAN, HSF2, TACO1, ERAP1, RCC2, CEBPG, COQ8A, SRSF10, POMK, NUCKS1, NAPEPLD, YBEY, MCM3AP,
HACD3, ZNF143, SRCAP, LOC730183, WDR90, BRSK1, PPP3CC, NCOR1, ACOT2, PIGL, MAT2A, PHF3, KCMF1, PPP4R3A, AAR2, REPIN1, DDX39B, PSMD14, DDX6, SUPT7L, SLC4A1AP, FZD6, RBM5, NUDCD3, TARDBP,
PCIF1, CLCN7, CUL1, PSMD8, CREBZF, CBX3, MACROH2A1, HNRNPA0, RPL15, NKIRAS1, CDC16, SMARCA4, C1QBP, KMT2B, CNOT3, RPS15, LTV1, DICER1, TSPAN10, NPLOC4, MIDEAS, KMT2D, RNASEH2B, CKS2, CHAF1A,
ZNF565, ZNF146, RPS4X, CENPV, WIZ, ACBD3, MRPS2, PIERCE1, RBM41, LIN9, GTF3C3, SCMH1, NPEPPS, TMLHE, SPRY3, TAB2, RPS7, SNRPA, ACTMAP, H6PD, UBE2E1, UBE3B, RPS15A, CPSF6, ATIC,
COMMD10, MBD3, CNBP, DCAF8, NMT1, FBXO4, DCAKD, ZMYM2, NMI, NFIC, DMWD, CAPN2, FNBP4, PABPN1, PSMC1, NET1, TEFM, KNTC1, USP54, DCPS, STAG2, DNPH1, BMS1, CTPS1, CTCF,
MYBL2, TSLIG1, RBM15B, RBBP4, RC3H1, CUL5, ZNF783, THAP5, DNAJB9, ARID2, WDR11, ZFP30, FEM1B, RPS6KC1, ZNF544, MIER3, RBM33, HNRNPF, ZFP36L1, XPO7, TEX14, RAD51C, PFKM, ZNF260, ZNF628,
SERBP1, MX1, TM9SF4, ZZEF1, CYB5D2, TMEM69, USP40, RPL29, RCOR1, EIF5A, ZNF688, FANCD2, ZER1, YARS1, S100PBP, KPNA2, CHD1, VWA8, PTPN9, EZH2, HLCS, NKIRAS2, DNAJC7, ATXN7L2, ZNF619,
SFPQ, HNRNPA2B1, AP3D1, MOV10, COMT, RPS14, ZNF335, TET3, EIF3A, RUSF1, LIG4, ABHD13, UBE2I, KAT6A, CSNK1D, CCNT2, REXO5, NKX2-4, ERI2, BCAS2, TRUB1, R3HDM2, SMPD4, MZT2B, CDKL3,
HDDC2, DDRGK1, PSMD11, SLC5A6, ATRAID, RPS8, MANBAL, CCDC117, ZC3H7B, RANGAP1, FAIM, IMPACT, NFKBIL1, ZNF772, SENP1, NEIL1, EDF1, FUCA2, MRPL39, PYGO2, LOC101928120, CCNE1, TFAP4, GOSR1, ZNF764,
TMEM17, ZMYND8, PLEKHM2, INTS6, ZFR, LEMD2, KDM2A, GMEB2, BIRC5, TM9SF3, BRD1, ZNF621, MRPL12, SCAF1, DIP2A, NPM1, URI1, LATS1, IGF2BP2, DMAP1, PARP8, URGCP-MRPS24, URGCP, SYK, SRSF9,
DYNLL1, BPTF, VPS52, SRF, RPS18, ST7L, CAPZA1, MTHFS, SSRP1, LRP6, TRAM2, PLEKHM3, CHD1L, HMGA1, GPBP1, SNX19, ZNF282, MPDU1, LOC100996842, TMEM115, NLRX1, TMEM94, ZSCAN12, S100A13, CHTOP,
MAML1, RAB5A, EFHB, PSMB1, MRPL3, COIL, BRD4, TRA2B, FBXO7, ADAR, H1-0, TMEM259, DCTN6, NDUFV2, NEK9, DDX23, STX17, NSRP1, PRRC2B, CNOT4, SMIM10L1, PRH1-TAS2R14, SCLY, GCN1, ARSG,
ZNF574, PPIA, MORC2, GSAP, EIF4A2, GABPB1, SF3A2, PLEKHJ1, NANP, TOMM20, MYEF2, CTXN2, PPRC1, CLTC, LRRC47, TMEM117, STRN3, AP4S1, NDUFC2-KCTD14, NDUFC2, RMI2, VPS28, PTPA, CRAT, MSH6,
ZNF839, RPL23A, INKA2, DDX20, RWDD2B, GTF2H2C, ATXN7L3B, C7orf25, C15orf61, KHSRP, GTF2H2, DIPK1B, SMC1A, RIBC1, PUM1, PPP5D1P, CALM3, DIDO1, EIF5, ZNF805, NIPSNAP2, PON2, SEC24B, TNRC6A, THAP3,
SMG8, ANKRD52, NAA60, ODAD2, RAF1, NHLRC2, DCLRE1A, ZC3HC1, DYNC2I2, AGK, XKR6, GTF2H2C_2, DHX30, TSEN15, KIF23, PRDM2, ZNF337, SNX9, RNPS1, TBK1, TAOK1, SDHAF4, CDKN2A, CCDC71, USP47,
DPY19L3, CFAP410, NDUFS3, KBTBD4, COQ9, CIAPIN1, WAPL, NUFIP2, SUGP1, MAU2, SDHAF2, CPSF7, MAN2C1, JMJD1C, RIF1, PTMA, MED13, FTL, TENT2, SNRNP35, PFDN4, AEN, TOR1A, PRC1, RTN4IP1,
QRSL1, ZNF398, FUBP1, DNAJB4, RPL6, RABL6, SLFN11, LARP1, EXOSC10, PCID2, CUL4A, ZNF207, RPL17-C18orf32, RPL17, SREK1IP1, DENND1B, CWC27, ZBTB7A, ETAA1, C17orf75, GSK3A, MSL2, ZNF236, LUC7L2, MANF,
SRP9, VDAC1, PSMD12, NCKAP1, GPBP1L1, TRRAP, RIMOC1, ZBTB35, ZNF629, MTF2, BEX3, FMC1-LUC7L2, FMC1, SH2D6, AP1G1, ACBD6, ZNF594, REEP3, DNAJC11, RPL13, FBXL5, HNRNPD, DRC8, PIP5K1A, MAP4K5,
ATL1, ZWILCH, RPL4, ZBED3, FOXK2, BRPF3, SNRPD1, EXOC7, CCT7, LDHB, ZFP82, CALM2, YIPF4, SAR1B, INO80, EPM2A, VRK2, ZNF652, RBM12, CPNE1, PDCD5, RIN3, AVEN, SLC25A6, ATXN7,
CANX, ANAPC11, ALYREF, FBXO17, KIF18B, HDAC2, ZNF639, MCRIP1, DDX42, CCDC47, SUV39H1, ZNF529, TK2, RNF214, PCSK7, TNFRSF10B, TDRD3, SURF4, TOP2B, SRSF11, GOLPH3, SCAF11, MZT2A, TXNDC15, SLC33A2,
ZNF391, UNC50, COA5, PPP1R3F, MCM5, THOC7, RPL36, SLC9B2, SLC22A5, LARP1B, SMARCC2, IQANK1, SACK1H, RITA1, DDX54, ZMYND12, USP34, PPCS, MLH3, CCDC30, SELENOT, MRPS35, MAN1A2, ZNF687, ITGB3BP,
EFCAB7, ZFYVE21, XRCC3, RPL31, MST1, KLHL20, RNF6, DEPDC1, ZXDB, USF2, PCGF3, TPRA1, MCM2, MCAT, FAR2, ME1, ZNF546, RFWD3, ZNF644, GCFC2, IRAK1BP1, ZNF649, DMTN, SLC39A9, PCNT,
ERH, C21orf58, PTPMT1, CELF1, ZNF787, HIRIP3, THBS4, MTX3, SPATA20, RPL19, PRKAR1B, COA6, RHEB, NCSTN, COPA, NUP205, DCP1B, ZNF239, DIS3L2, CDK12, TRAPPC10, MORF4L1, PYCR2, ATP6V1G2, ZNF746,
NUP210, NACC1, GNAS, TCTN1, DDX1, GFER, TXNDC17, KIAA0753, CUL3, RAD52, PCBP1, FAM169A, BMI1, VAPA, ZNF181, SUMO2, PELP1, ZNF346, FBRS, BRPF1, UBXN8, TSLIG3B, TNKS, CDKN1B, CCNJ,
CBX6, MCMBP, ZNF428, INTS2, PPIP5K2, GIN1, WDR45, MAGOHB, MAP2K4, ZSCAN18, ATXN2, MSRB2, ATP9B, ANP32E, MICOS10-NBL1, MICOS10, LSM5, TNPO1, CDC42, IPO9, CCNC, CCDC102A, ZKSCAN2, KRCC1, FRA10AC1,
SLC35E2B, AFF4, SUMF1, TAF15, RAB11FIP2, CHKB, CDK1, LRRC37A3, NDFIP1, SQSTM1, IFIT5, PHF11, TCF3, WDR83OS, WDR83, TMEM268, IRF2BP2, COMMD4, FAM20B, COMMD1, CCT4, GPR27, EIF4E3, RDH14, PRTFDC1,
LUC7L3, ITCH, YARS2, RPS23, ATP6AP1L, TM2D3, RAI1, USP10, TLK1, NGDN, CTDSP2, UNKL, PPP4R2, NF1, DEGS1, LINC02210-CRHR1, EIF2AK2, HNRNPU, RMND5A, RNF217, TPM4, TEX22, ING5, MRPS7, GGA3,
SUCLG2, SMC4, IFT80, MANSC4, KMT2A, KLHL42, ENO1, CHFR, ARF6, ARID1B, UBXN7, RFX1, HECTD2, LIG3, PRR14, RPS3A, GADD45GIP1, SRRM1, LRRC34, CARS2, SPC24, CBX5, B4GALT2, SOCS6, SCAND1,
RTL6, CACYBP, TRMU, DRG2, AKIRIN1, USF1, LIN28B, IRF2, PSMB5, PAXBP1, DPP8, ZNF70, AKT3, LSS, TAB1, HNRNPA1, ZDHHC6, VTI1A, BRAF, UBE2J2, NFYB, SUSD1, ETV3, PTBP2, PSKH1,
DYNLT4, RDX, GMPS, BTBD19, RAB28, PMPCB, MCL1, POLR3E, HMGB1, SFT2D3, EZR, MYL5, ATP5ME, ENOSF1, COPZ1, EGLN2, SEC22B, GPN3, FAM216A, PAN3, ISL2, CDC7, SPART, TATDN3, NSL1
